Transcription factor: FEZF1 (FEZ family zinc finger 1)
Species: Homo sapiens
Database: ChEA3 tissue library, muscle
Content: genes co-expressed with the factor in samples of this tissue

Co-expressed genes (300):
OTX2 RAX TTR PAX6 SOX2 PLSCR5 VSX2 AC006509.7 EYA1 RP11-179A10.2 HTATSF1P1 RPS20P2 AC016700.6 RPS20P35 CCNI2 RP11-290O12.1 CH507-152C13.3 RP11-390K5.1 SPATA4 RP11-24B13.2 MLLT3 Z97634.3 SCYL3 CRB1 SLC60A2P1
RPS23P8 RPS6P7 RIT1 RPL39P3 DCD UBXN6 LIM2 AC005255.3 CRABP1 LMX1A DAPL1 MTND6P10 CIMIP1 SPATA17 AFP RP11-761N21.2 PLD5 MMAB RP11-1217F2.18 STOML3 RP11-113I24.1 RP11-328L11.1 RP11-694O4.1 MYADML RP11-344L13.1
RPL41P2 RP11-484L7.1 ATOH7 RP5-994D16.11 RP11-154D6.2 TF RGS12 WNT8B RP1-190J20.2 RP11-358L22.2 RGS16 GARIN2 PCDHA1 ZNF333 DRC1 FGG WNT3A CTD-2224J9.4 MTND6P13 MIXL1 ZNF688 NF1P3 FGA NELL2 AHSG
BEX1 MSR1 RP6-166C19.22 BEX3 MTND1P23 SHH HES5 POU4F2 AP000619.5 TYR RP13-93L13.2 BCL11A RP11-1217F2.17 FGF19 RP11-354K4.1 FZD3 RBM22P2 TEKT1 APOC3 MC4R SLC22A7 HNRNPDP2 HNRNPA1P40 TBR1 LYPD4
MTND2P6 APOA4 RP11-567B20.2 ADAMTS19 RHD HDHD3 ARHGEF26 NEUROG1 RP11-404E12.1 UNC93A RP5-928E24.4 EXPH5 ARID3A H2AC18 OLFM3 FGB CNMD CAPN12 RP11-563H6.1 SPINT2 GNRH2 RP11-185J20.2 RP11-331O9.2 AC026271.5 MTND2P7
RPS29P24 RP11-483E23.3 LHX5 AC073055.2 APOA1 CTD-2272G21.1 RP11-404G16.2 RP3-468B3.4 CNTNAP2 CTC-575D19.1 GCNT4 RP11-628J14.1 KATNBL1P1 TAGLN3 H2AC7 H2BC9 PPM1H BIK HPX LHX2 GSTA3 H1-3 B3GAT2 CCDC74BP1 ZNF397
EFNA5 GALP RAB38 BTBD17 APOBEC3D ASCL4 AMER3 RCOR2 PAQR8 MT-CYB RFC3P1 PPM1K NANOGNBP1 SINHCAF RP4-724P12.2 NEUROD1 BNIP3 FREM2 DCT LRRC4C TTI2 OTX1 APOA2 PFKFB4 AGGF1P5
H3C4 MAGEA3 MYCN SLC2A14 RD3L ANKRD13D CMB9-22P13.1 GPM6A UGT2B11 ZNF738 SRGAP1 RPSAP48 SPRR1B HMGCLL1 H4C6 DSC2 AC005752.10 SKIDA1 CRB2 OR4U1P PRRG3 LCMT2 H3C11 BLOC1S3 QPRT
GAGE12H CSAG1 SLC2A3 RPS27P18 MAGEA12 HS3ST1 PRODH2 PRTG OR5A1 CES1P2 VN1R17P ORM1 H3-3A F2 PCDHA5 ZBBX WNT1 RP11-298E10.1 RP11-107P7.2 KCNMB4 AC012497.2 RP3-416J7.1 SALL4 TRH GJD2
OLIG3 RAB28P1 FOXJ1 OR4K6P AP000568.2 KRT19 NAP1L6P SERPINB9 SLC2A1 TRIM77BP STK31 ASGR2 LLPHP1 RP11-649E7.8 FGF11 APOC4-APOC2 OPRPN CLEC19A DNAI1 MSX2 APOOP1 SOX3 CXADR TGIF2 PURG
CMAS PLAG1 H2AC8 TEKT2 RAPGEF4 VN1R36P DSG2 STPG1 TUBB2B ACVR2B RP11-324H7.1 RP3-499B10.3 IFITM3 RP11-123C21.2 UNC5C IRF2BPL TMSB15A SP6 MAP3K1 PDE6D HIC2 FABP5P4 SOX4 H3C7 BEX4
LEF1 USP51 OR4F5 H2AC10P RP3-474G15.1 PAX5 VPS37D OR5T3 RP11-35D5.4 TET1 NKAIN3 TMED4 CFAP144 SEMA4B QRFPR FABP7 OR8A3P SOCS2 RP11-101B14.1 GSTA2 SLC3A1 ASH2L OR5W1P RPL13AP5 DARS1
